Eomes (eomesodermin)
Mus musculus, TransmiR v3, ChIP-seq

Level 1: binding at a predicted promoter (117):
- mmu-mir-101a
- mmu-mir-101c
- mmu-mir-1191a
- mmu-mir-12180
- mmu-mir-12185
- mmu-mir-12192
- mmu-mir-12196
- mmu-mir-12197
- mmu-mir-12199
- mmu-mir-12201
- mmu-mir-12202
- mmu-mir-12205
- mmu-mir-12206
- mmu-mir-135a-1
- mmu-mir-138-2
- mmu-mir-142a
- mmu-mir-142b
- mmu-mir-146a
- mmu-mir-146b
- mmu-mir-151
- mmu-mir-15a
- mmu-mir-16-1
- mmu-mir-192
- mmu-mir-1932
- mmu-mir-1933
- mmu-mir-194-2
- mmu-mir-1942
- mmu-mir-1943
- mmu-mir-1945
- mmu-mir-1946b
- mmu-mir-1948
- mmu-mir-1962
- mmu-mir-1970c
- mmu-mir-1982
- mmu-mir-26a-1
- mmu-mir-26b
- mmu-mir-2861
- mmu-mir-3057
- mmu-mir-3083b
- mmu-mir-326
- mmu-mir-339
- mmu-mir-3471-1
- mmu-mir-3473c
- mmu-mir-3473e
- mmu-mir-350
- mmu-mir-3572
- mmu-mir-3960
- mmu-mir-3968
- mmu-mir-484
- mmu-mir-497b
- mmu-mir-504
- mmu-mir-5104b
- mmu-mir-5106
- mmu-mir-5113
- mmu-mir-5119
- mmu-mir-5124a
- mmu-mir-5130
- mmu-mir-5136
- mmu-mir-5615-1
- mmu-mir-5620
- mmu-mir-5627
- mmu-mir-6236
- mmu-mir-6340
- mmu-mir-6345
- mmu-mir-6347
- mmu-mir-6374
- mmu-mir-6376
- mmu-mir-6385
- mmu-mir-6390
- mmu-mir-6395
- mmu-mir-6399
- mmu-mir-680-1
- mmu-mir-688
- mmu-mir-6902
- mmu-mir-6926
- mmu-mir-6927
- mmu-mir-6930
- mmu-mir-6947
- mmu-mir-695
- mmu-mir-6956
- mmu-mir-6957
- mmu-mir-6975
- mmu-mir-6977
- mmu-mir-6989
- mmu-mir-7001
- mmu-mir-7012
- mmu-mir-7029
- mmu-mir-7040
- mmu-mir-7050
- mmu-mir-7055
- mmu-mir-7059
- mmu-mir-7085
- mmu-mir-7086
- mmu-mir-7088
- mmu-mir-7091
- mmu-mir-7227
- mmu-mir-7231
- mmu-mir-743a
- mmu-mir-743b
- mmu-mir-762
- mmu-mir-7649
- mmu-mir-7652
- mmu-mir-7656
- mmu-mir-7658
- mmu-mir-7667
- mmu-mir-7671
- mmu-mir-7681
- mmu-mir-8094
- mmu-mir-8095
- mmu-mir-8096
- mmu-mir-8100
- mmu-mir-8102
- mmu-mir-8111
- mmu-mir-8113
- mmu-mir-8115
- mmu-mir-879
- mmu-mir-9b-1

Level 2: binding at a promoter supported by high-throughput data (265):
mmu-mir-7089, mmu-mir-27b, mmu-mir-3076, mmu-mir-7038, mmu-mir-6994, mmu-mir-7031, mmu-mir-1964, mmu-mir-1894, mmu-mir-706, mmu-mir-6948, mmu-mir-7051, mmu-mir-692-2, mmu-mir-6998, mmu-mir-7017, mmu-mir-719, mmu-mir-6961, mmu-mir-7661, mmu-mir-29a, mmu-mir-3620, mmu-mir-6900, mmu-mir-5624, mmu-mir-5133, mmu-mir-7670, mmu-mir-6918, mmu-mir-7064,
mmu-mir-7022, mmu-mir-6967-1, mmu-mir-6928, mmu-mir-8106, mmu-mir-7653, mmu-mir-6400, mmu-mir-5116, mmu-mir-7219, mmu-mir-7115, mmu-mir-8101, mmu-mir-1958, mmu-mir-5122, mmu-mir-6952, mmu-mir-3473g, mmu-mir-7082, mmu-mir-692-1, mmu-mir-491, mmu-mir-6916, mmu-mir-449a, mmu-mir-7a-1, mmu-mir-6913, mmu-mir-6996, mmu-mir-546, mmu-mir-7119, mmu-mir-664,
mmu-mir-26a-2, mmu-mir-7058, mmu-mir-3112, mmu-mir-31, mmu-mir-7002, mmu-mir-6986, mmu-mir-3473a, mmu-mir-3069, mmu-mir-7046, mmu-mir-692-3, mmu-mir-7092, mmu-mir-7647, mmu-mir-678, mmu-mir-6968, mmu-mir-3474, mmu-mir-6920, mmu-mir-378a, mmu-mir-1b, mmu-mir-1306, mmu-mir-343, mmu-mir-8119, mmu-mir-3077, mmu-mir-5131, mmu-mir-6924, mmu-mir-8098,
mmu-mir-8093, mmu-mir-9769, mmu-mir-7042, mmu-mir-6904, mmu-mir-7078, mmu-mir-5619, mmu-mir-7068, mmu-mir-1930, mmu-mir-5617, mmu-mir-6921, mmu-let-7d, mmu-mir-7077, mmu-mir-33, mmu-mir-7053, mmu-mir-5125, mmu-mir-700, mmu-mir-7237, mmu-mir-6966, mmu-mir-8112, mmu-mir-6990, mmu-mir-7212, mmu-mir-5616, mmu-mir-449c, mmu-mir-6908, mmu-mir-7081,
mmu-mir-6912, mmu-mir-7063, mmu-mir-7019, mmu-mir-7024, mmu-mir-204, mmu-mir-7037, mmu-mir-1893, mmu-mir-7065, mmu-mir-6992, mmu-mir-6939, mmu-mir-705, mmu-mir-1291, mmu-mir-7026, mmu-mir-449b, mmu-mir-15b, mmu-mir-340, mmu-mir-3473f, mmu-mir-16-2, mmu-mir-8108, mmu-mir-7654, mmu-mir-5114, mmu-mir-466q, mmu-mir-6954, mmu-mir-1960, mmu-mir-6897,
mmu-mir-3062, mmu-mir-219b, mmu-mir-1929, mmu-mir-7016, mmu-mir-7048, mmu-mir-3087, mmu-mir-761, mmu-mir-6962, mmu-mir-7087, mmu-mir-7683, mmu-mir-6993, mmu-mir-101b, mmu-mir-22, mmu-mir-6905, mmu-mir-7039, mmu-mir-6970, mmu-mir-7663, mmu-mir-7049, mmu-mir-7665, mmu-mir-6929, mmu-mir-1956, mmu-mir-1957a, mmu-mir-1927, mmu-mir-1931, mmu-mir-345,
mmu-mir-6967-2, mmu-mir-21a, mmu-mir-24-1, mmu-mir-32, mmu-mir-697, mmu-mir-6403, mmu-mir-6976, mmu-mir-687, mmu-mir-671, mmu-mir-6951, mmu-mir-8118, mmu-mir-7034, mmu-mir-155, mmu-mir-7070, mmu-mir-30e, mmu-mir-7003, mmu-mir-5120, mmu-mir-6971, mmu-mir-23b, mmu-mir-6907, mmu-mir-6999, mmu-mir-6979, mmu-mir-5622, mmu-mir-186, mmu-mir-7238,
mmu-mir-6964, mmu-mir-5618, mmu-mir-103-2, mmu-mir-6932, mmu-mir-7090, mmu-mir-582, mmu-mir-707, mmu-mir-6922, mmu-mir-1249, mmu-let-7f-1, mmu-mir-1902, mmu-mir-5123, mmu-mir-7578, mmu-mir-693, mmu-mir-7682, mmu-mir-30d, mmu-mir-5104, mmu-mir-7033, mmu-mir-7015, mmu-mir-7675, mmu-mir-7060, mmu-mir-744, mmu-mir-7028, mmu-mir-1949, mmu-mir-7041,
mmu-mir-7674, mmu-mir-3084-1, mmu-mir-3064, mmu-mir-6418, mmu-mir-7669, mmu-mir-6958, mmu-mir-3060, mmu-mir-6537, mmu-mir-7021, mmu-mir-29b-1, mmu-mir-1967, mmu-mir-1843b, mmu-mir-6931, mmu-mir-30c-1, mmu-mir-7009, mmu-mir-7687, mmu-mir-7054, mmu-mir-6541, mmu-mir-1904, mmu-mir-7677, mmu-mir-1938, mmu-mir-342, mmu-mir-3569, mmu-mir-8104, mmu-mir-6371,
mmu-mir-6943, mmu-mir-1950, mmu-let-7a-1, mmu-mir-3094, mmu-mir-6911, mmu-mir-7655, mmu-mir-1839, mmu-mir-8107, mmu-mir-6987, mmu-mir-7061, mmu-mir-3058, mmu-mir-7069, mmu-mir-6359, mmu-mir-7030, mmu-mir-148b, mmu-mir-8114, mmu-mir-6942, mmu-mir-6516, mmu-mir-3618, mmu-mir-6974, mmu-mir-704, mmu-mir-6997, mmu-mir-8097, mmu-mir-210, mmu-mir-7036b,
mmu-mir-877, mmu-mir-3061, mmu-mir-103-1, mmu-mir-7075, mmu-mir-1192, mmu-mir-6387, mmu-mir-6898, mmu-mir-682, mmu-mir-185, mmu-let-7g, mmu-mir-7079, mmu-mir-331, mmu-mir-3066, mmu-mir-7052, mmu-mir-207
